Organism: Mus musculus
Source: miEAA, GO Annotations indirect mature

microRNAs (103):
mmu-let-7e-5p, mmu-miR-106a-5p, mmu-miR-1195, mmu-miR-1197-3p, mmu-miR-1199-5p, mmu-miR-122-5p, mmu-miR-125b-2-3p, mmu-miR-135a-5p, mmu-miR-139-5p, mmu-miR-141-3p, mmu-miR-148a-3p, mmu-miR-148b-3p, mmu-miR-152-3p, mmu-miR-155-5p, mmu-miR-15a-5p, mmu-miR-16-5p, mmu-miR-17-5p, mmu-miR-182-5p, mmu-miR-1894-3p, mmu-miR-1903, mmu-miR-1904, mmu-miR-1929-5p, mmu-miR-1936, mmu-miR-1943-5p, mmu-miR-1952,
mmu-miR-1960, mmu-miR-1970, mmu-miR-199a-5p, mmu-miR-1b-5p, mmu-miR-200a-3p, mmu-miR-200b-3p, mmu-miR-203-3p, mmu-miR-208a-5p, mmu-miR-20a-5p, mmu-miR-2139, mmu-miR-224-5p, mmu-miR-26a-5p, mmu-miR-27a-3p, mmu-miR-298-5p, mmu-miR-3081-3p, mmu-miR-3082-5p, mmu-miR-3089-5p, mmu-miR-3097-3p, mmu-miR-3097-5p, mmu-miR-30a-5p, mmu-miR-30b-5p, mmu-miR-30c-5p, mmu-miR-30d-5p, mmu-miR-30e-5p, mmu-miR-320-3p,
mmu-miR-329-3p, mmu-miR-344-3p, mmu-miR-344c-3p, mmu-miR-3470b, mmu-miR-3473c, mmu-miR-3473d, mmu-miR-34a-5p, mmu-miR-34b-5p, mmu-miR-362-3p, mmu-miR-363-5p, mmu-miR-376b-3p, mmu-miR-384-5p, mmu-miR-425-5p, mmu-miR-466b-3p, mmu-miR-466b-5p, mmu-miR-466c-3p, mmu-miR-466c-5p, mmu-miR-466d-5p, mmu-miR-466f, mmu-miR-466f-3p, mmu-miR-466f-5p, mmu-miR-466h-5p, mmu-miR-466i-3p, mmu-miR-466i-5p, mmu-miR-466j,
mmu-miR-466k, mmu-miR-466l-5p, mmu-miR-466m-3p, mmu-miR-466m-5p, mmu-miR-466n-5p, mmu-miR-466o-3p, mmu-miR-466o-5p, mmu-miR-466p-3p, mmu-miR-466q, mmu-miR-511-3p, mmu-miR-5135, mmu-miR-541-5p, mmu-miR-544-3p, mmu-miR-568, mmu-miR-599, mmu-miR-665-3p, mmu-miR-669m-5p, mmu-miR-674-5p, mmu-miR-694, mmu-miR-709, mmu-miR-717, mmu-miR-759, mmu-miR-7b-5p, mmu-miR-804, mmu-miR-875-3p,
mmu-miR-876-5p, mmu-miR-883a-3p, mmu-miR-883b-3p

microRNA set: defense response to Gram-negative bacterium (GO:0050829)
